Phenotype: sensitive to thiabendazole (part 2 of 2)
Species: Schizosaccharomyces pombe
Database: PomBase single-locus phenotype annotations
Description: A phenotype observed in the vegetative growth phase of the life cycle in which cells show increased sensitivity to thiabendazole. Cells stop growing (and may die) at a concentration of thiabendazole that allows wild type cells to grow.
Identifier: FYPO:0000091
Synonyms: hypersensitive to thiabendazole; sensitive to TBZ; sensitive to thiabendazole during vegetative growth
Parent terms: is a increased sensitivity to chemical during vegetative growth

Genes whose perturbation gives this phenotype, continued:
- moe1: moe1delta (deletion, cell growth assay) PMID:11102508
- mor2: mor2-786 (nucleotide_mutation, Not assayed or wild type, cell growth assay) PMID:38442865
- mph1: mph1delta (deletion, cell growth assay) PMID:15821139; mph1delta (deletion, cell growth assay) PMID:22660415; mph1delta (deletion, cell growth assay) PMID:26258632; 1 more
- mre11: mre11delta (deletion, cell growth assay) PMID:26791325
- mrs3 (mitochondrial iron ion transporter): mrs3delta (deletion, cell growth assay) PMID:23173672
- mug166: mug166delta (deletion, cell growth assay) PMID:26791325
- mug89: mug89delta (deletion, competitive growth assay) PMID:20537132
- myo1: myo1delta (deletion, cell growth assay) PMID:23173672
- mzt1: mzt1-T27W (amino_acid_mutation, Not assayed or wild type, cell growth assay) PMID:23885124; mzt1-E42P (amino_acid_mutation, Not assayed or wild type, cell growth assay) PMID:23885124; mzt1-E10P (amino_acid_mutation, Not assayed or wild type, cell growth assay) PMID:23885124; 1 more
- nak1: nak1-125 (amino_acid_mutation, Not assayed or wild type, cell growth assay) PMID:38442865
- nc-tgp1: nc-tgp1::ura4+ (disruption, Not assayed or wild type, cell growth assay) PMID:25428589
- ncRNA.1343: ncRNA-1343delta (deletion, cell growth assay) PMID:25428589
- nda2: nda2-SH11 (unknown, Not assayed or wild type, cell growth assay) PMID:6327053; nda2-noD (amino_acid_mutation, Not assayed or wild type, cell growth assay) PMID:34798057; nda2-SH12 (unknown, Not assayed or wild type, cell growth assay) PMID:6327053; 4 more
- nda3: nda3-KM311 (amino_acid_mutation, Not assayed or wild type, cell growth assay) PMID:37445861; nda3-KM311 (amino_acid_mutation, Not assayed or wild type, cell growth assay) PMID:15126629; nda3-noD (nucleotide_mutation, Not assayed or wild type, cell growth assay) PMID:34798057; 2 more
- ndc80: ndc80-21 (amino_acid_mutation, Not assayed or wild type, cell growth assay) PMID:21256022; ndc80-AK01 (amino_acid_mutation, Not assayed or wild type, cell growth assay) PMID:26900649; ndc80-NH12 (amino_acid_mutation, Not assayed or wild type, cell growth assay) PMID:23427262
- ned1: ned1-1 (amino_acid_mutation, Not assayed or wild type, microscopy) PMID:12376568; ned1-G80R (amino_acid_mutation, Not assayed or wild type, cell growth assay) PMID:12376568
- ngg1: ngg1delta (deletion, cell growth assay) PMID:26791325
- nht1: nht1delta (deletion, cell growth assay) PMID:26791325
- npp106: npp106delta (deletion, cell growth assay) PMID:26791325; npp106delta (deletion, cell growth assay) PMID:24637836
- nrm1: nrm1delta (deletion, cell growth assay) PMID:26791325
- nse5: nse5delta (deletion, cell growth assay) PMID:25552606
- nsk1: nsk1delta (deletion, cell growth assay) PMID:22065639
- ntu2: ntu2delta (deletion, cell growth assay) PMID:23173672
- nup120: nup120delta (deletion, cell growth assay) PMID:24637836
- nup124: nup124delta (deletion, cell growth assay) PMID:24637836
- nup132: nup132delta (deletion, competitive growth assay) PMID:20537132; nup132delta (deletion, cell growth assay) PMID:24637836; nup132delta (deletion, cell growth assay) PMID:15116432; 1 more
- nup40 (nucleoporin Nup40): nup40delta (deletion, cell growth assay) PMID:15116432
- nup61: nup61delta (deletion, cell growth assay) PMID:15116432
- nur1: nur1delta (deletion, reporter gene assay) PMID:27451393
- oca2: oca2delta (deletion, cell growth assay) PMID:23173672
- oca3: oca3delta (deletion, cell growth assay) PMID:25552606
- och1: och1delta (deletion, cell growth assay) PMID:27168121
- omh6: omh6delta (deletion, competitive growth assay) PMID:20537132; omh6delta (deletion, cell growth assay) PMID:27168121
- orb6: orb6-25 (unknown, Not assayed or wild type, cell growth assay) PMID:38442865
- osh42: osh42delta (deletion, competitive growth assay) PMID:20537132
- osm1: osm1delta (deletion, cell growth assay) PMID:23173672
- pab1: pab1delta (deletion, competitive growth assay) PMID:20537132; pab1delta (deletion, cell growth assay) PMID:23173672
- pac2: pac2delta (deletion, cell growth assay) PMID:23173672
- par1: par1delta (deletion, cell growth assay) PMID:11380623
- pck1: pck1delta (deletion, cell growth assay) PMID:15821139
- pck2: pck2delta (deletion, cell growth assay) PMID:15821139
- pcp1: pcp1-14 (amino_acid_mutation, Not assayed or wild type, cell growth assay) PMID:24937146
- pdc2: pdc2delta (deletion, cell growth assay) PMID:26791325
- pdk1: pdk1delta (deletion, cell growth assay) PMID:15821139
- pds5: pds5-him (amino_acid_mutation, Not assayed or wild type, cell growth assay) PMID:28343969; pds5delta (deletion, cell growth assay) PMID:28343969; pds5delta (deletion, cell growth assay) PMID:11861765; 1 more
- pef1: pef1delta (deletion, cell growth assay) PMID:15821139
- pek1: pek1delta (deletion, cell growth assay) PMID:15821139
- pep3: pep3delta (deletion, competitive growth assay) PMID:20537132
- pfd1: pfd1delta (deletion, cell growth assay) PMID:33137104
- pfd2 (prefoldin subunit 2): pfd2delta (deletion, cell growth assay) PMID:33137104
- pfd3 (prefoldin subunit Pfd3): pfd3delta (deletion, cell growth assay) PMID:33137104
- pfd4: pfd4delta (deletion, cell growth assay) PMID:33137104
- pfd5: pfd5delta (deletion, cell growth assay) PMID:33137104; pfd5delta (deletion, cell growth assay) PMID:11683500
- pfd6: pfd6delta (deletion, competitive growth assay) PMID:20537132; pfd6delta (deletion, cell growth assay) PMID:33137104
- pfs2: cin2- (unknown, Not assayed or wild type, Plasmid maintenance assay) PMID:16394105
- php3: php3delta (deletion, cell growth assay) PMID:26791325
- pht1: pht1delta (deletion, cell growth assay) PMID:27666591
- pim1: pim1-F201S (amino_acid_mutation, Not assayed or wild type, cell growth assay) PMID:17476213; pim1-d1 (unknown, Not assayed or wild type, cell growth assay) PMID:11927555
- pir2: pir2+ (wild_type, Knockdown, cell growth assay) PMID:24713849
- pit1: pit1delta (deletion, cell growth assay) PMID:15821139
- pka1: pka1delta (deletion, cell growth assay) PMID:15821139; pka1delta (deletion, cell growth assay) PMID:37052630; pka1delta (deletion, cell growth assay) PMID:41984257; 2 more
- pkl1: pkl1delta (deletion, cell growth assay) PMID:8898367
- pli1: pli1delta (deletion, cell growth assay) PMID:15359282; pli1delta (deletion, cell growth assay) PMID:37970674; pli1-C321S (amino_acid_mutation, Not assayed or wild type, cell growth assay) PMID:15359282
- plo1: plo1delta (deletion, cell growth assay) PMID:35286199
- pmd1: pmd1delta (deletion, cell growth assay) PMID:26791325
- pmk1: pmk1delta (deletion, cell growth assay) PMID:15821139
- pmo25: pmo25-35 (amino_acid_mutation, Not assayed or wild type, cell growth assay) PMID:38442865
- pmt3: pmt3-KallR (amino_acid_mutation, Not assayed or wild type, cell growth assay) PMID:41330900; pmt3delta (deletion, cell growth assay) PMID:41330900; pmt3delta (deletion, cell growth assay) PMID:10567589
- pob3: pob3delta (deletion, cell growth assay) PMID:17614284
- pof15: pof15delta (deletion, cell growth assay) PMID:23173672
- pom1: pom1delta (deletion, cell growth assay) PMID:15821139
- pom152: pom152delta (deletion, cell growth assay) PMID:24637836
- pom2: pom2delta (deletion, cell growth assay) PMID:15821139
- pop1: pop1delta (deletion, cell growth assay) PMID:25552606
- pot1: pot1delta (deletion, cell growth assay) PMID:24240238
- ppb1: ppb1delta (deletion, competitive growth assay) PMID:20537132
- ppk1: ppk1delta (deletion, cell growth assay) PMID:15821139
- ppk11: ppk11delta (deletion, cell growth assay) PMID:15821139
- ppk15: ppk15delta (deletion, cell growth assay) PMID:15821139
- ppk16: ppk16delta (deletion, cell growth assay) PMID:15821139
- ppk18: ppk18delta (deletion, cell growth assay) PMID:15821139
- ppk25: ppk25delta (deletion, cell growth assay) PMID:15821139
- ppk26: pan302delta (deletion, cell growth assay) PMID:15821139
- ppk27: ppk27delta (deletion, cell growth assay) PMID:15821139
- ppk29: ppk29delta (deletion, cell growth assay) PMID:15821139
- ppk3: ppk3delta (deletion, cell growth assay) PMID:15821139
- ppk30: ppk30delta (deletion, cell growth assay) PMID:15821139
- ppk31: ppk31delta (deletion, cell growth assay) PMID:15821139
- ppk32: ppk32delta (deletion, cell growth assay) PMID:15821139
- ppk33: ppk33delta (deletion, cell growth assay) PMID:15821139
- ppk38: ppk38delta (deletion, cell growth assay) PMID:15821139
- ppk8 (serine/threonine protein kinase Ppk8): ppk8delta (deletion, cell growth assay) PMID:15821139
- ppk9 (serine/threonine protein kinase Ppk9): ppk9delta (deletion, cell growth assay) PMID:15821139
- ppr1: ppr1delta (deletion, cell growth assay) PMID:26791325
- ppr5: ppr5delta (deletion, cell growth assay) PMID:23173672
- ppr6: ppr6delta (deletion, cell growth assay) PMID:23173672
- ppx1: ppx1delta (deletion, cell growth assay) PMID:26791325
- prf1: prf1delta (deletion, competitive growth assay) PMID:20537132; prf1delta (deletion, cell growth assay) PMID:32366382
- prp10: prp10-1 (amino_acid_mutation, Not assayed or wild type, cell growth assay) PMID:20018856
- prp16: prp16-2 (partial_amino_acid_deletion, Not assayed or wild type, cell growth assay) PMID:20018856; prp16-2 (partial_amino_acid_deletion, Not assayed or wild type, cell growth assay) PMID:28231281; prp16-F528S (amino_acid_mutation, Not assayed or wild type, cell growth assay) PMID:30810475; 1 more
- prp2: prp2-2 (amino_acid_mutation, Not assayed or wild type, cell growth assay) PMID:20018856
- prp31: prp31-E1 (unknown, Not assayed or wild type, cell growth assay) PMID:37637271
- psk1: psk1delta (deletion, cell growth assay) PMID:15821139
- pst1: pst1-1 (partial_amino_acid_deletion, Not assayed or wild type, cell growth assay) PMID:12526748
- pst2: pst2delta (deletion, cell growth assay) PMID:23173672
- psy1: psy1delta (deletion, competitive growth assay) PMID:20537132
- pub1: pub1delta (deletion, cell growth assay) PMID:23173672
- pxl1: pxl1delta (deletion, cell growth assay) PMID:23173672
- rad2: rad2::ura4+ (disruption, Null, cell growth assay) PMID:8937982
- rad21: rad21-K1 (unknown, Not assayed or wild type, cell growth assay) PMID:11359920; rad21-K1 (unknown, Not assayed or wild type, cell growth assay) PMID:11882285
- rad24: rad24-E185K (amino_acid_mutation, Not assayed or wild type, cell growth assay) PMID:37788281; rad24delta (deletion, cell growth assay) PMID:26791325
- rad3 (ATR checkpoint kinase Rad3): rad3delta (deletion, cell growth assay) PMID:38718864
- rad51: rad51delta (deletion, cell growth assay) PMID:26791325; rad51delta (deletion, cell growth assay) PMID:41330900; rad51delta (deletion, cell growth assay) PMID:12181326; 3 more
- rad52: rad52delta (deletion, cell growth assay) PMID:41330900; rad52-Schain (fusion_or_chimera, Knockdown, cell growth assay) PMID:41330900
- rad54: rad54delta (deletion, cell growth assay) PMID:23173672; rad54delta (deletion, cell growth assay) PMID:26791325; rad54delta (deletion, cell growth assay) PMID:27697832
- rad55: rad55delta (deletion, cell growth assay) PMID:23173672; rad55delta (deletion, cell growth assay) PMID:26791325
- raf1 (CLRC ubiquitin ligase complex WD repeat subunit Raf1/Dos1): raf1delta (deletion, competitive growth assay) PMID:20537132
- rav1: rav1delta (deletion, cell growth assay) PMID:26791325
- rdp1: rdp1-D903A (amino_acid_mutation, Not assayed or wild type, cell growth assay) PMID:15615848; rdp1delta (deletion, cell growth assay) PMID:27738016; rdp1delta (deletion, cell growth assay) PMID:24240238
- red1: red1delta (deletion, cell growth assay) PMID:24713849
- red5: red5-2 (amino_acid_mutation, Not assayed or wild type, cell growth assay) PMID:23658229; red5+ (wild_type, Knockdown, cell growth assay) PMID:24713849
- rep2 (transcriptional activator MBF subunit Rep2): rep2delta (deletion, competitive growth assay) PMID:20537132
- rga5: rga5delta (deletion, cell growth assay) PMID:23173672
- rgp1: rgp1delta (deletion, competitive growth assay) PMID:20537132
- rhn1 (RNA polymerase II transcription termination factor): rhn1delta (deletion, cell growth assay) PMID:22912768
- rhp6: rhp6+ (wild_type, Overexpression, reporter gene assay) PMID:12417737
- rik1: rik1-K812* (partial_amino_acid_deletion, Not assayed or wild type, cell growth assay) PMID:27738016; rik1::LEU2 (disruption, Null, cell growth assay) PMID:8937982; rik1delta (deletion, competitive growth assay) PMID:20537132
- rna14: rna14-11 (amino_acid_mutation, Not assayed or wild type, cell growth assay) PMID:26581324
- rpa12: rpa12delta (deletion, cell growth assay) PMID:26791325
- rpa2 (DNA-directed RNA polymerase I core subunit Rpa2): rpa2-G1143D (amino_acid_mutation, Not assayed or wild type, microscopy) PMID:35783577
- rpa34: rpa34delta (deletion, cell growth assay) PMID:25552606
- rpb1: rpb1-CTD-S2A (amino_acid_mutation, Not assayed or wild type, cell growth assay) PMID:20605454
- rpb2: rpb2-m203 (amino_acid_mutation, Not assayed or wild type, cell growth assay) PMID:15947136
- rpl1603: rpl1603delta (deletion, cell growth assay) PMID:23173672
- rqh1: rqh1-K547A (amino_acid_mutation, Not assayed or wild type, cell growth assay) PMID:22313747
- rrp36: rrp36delta (deletion, competitive growth assay) PMID:20537132
- rsc1: rsc1delta (deletion, cell growth assay) PMID:26791325
- rsc4: rsc4delta (deletion, cell growth assay) PMID:26791325
- rst2: rst2+ (wild_type, Overexpression, cell growth assay) PMID:29316864
- rsv1: rsv1delta (deletion, cell growth assay) PMID:23173672
- rxt2 (Clr6 and Rpd3L histone deacetylase complex subunit Rxt2): rxt2delta (deletion, competitive growth assay) PMID:20537132
- sal3: sal3delta (deletion, transcript expression level) PMID:22268381; sal3-33 (unknown, Not assayed or wild type, transcript expression level) PMID:22268381
- scd1: scd1delta (deletion, cell growth assay) PMID:23173672
- sce3: sce3delta (deletion, cell growth assay) PMID:26791325
- sck2: sck2delta (deletion, cell growth assay) PMID:15821139
- scm3 (CENP-A histone chaperone Scm3): sim1- (unknown, Not assayed or wild type, cell growth assay) PMID:12719471
- scn1: scn1-17 (nucleotide_mutation, Not assayed or wild type, cell growth assay) PMID:15126629
- scn2 (tRNA-Ala): scn2-7 (nucleotide_mutation, Not assayed or wild type, cell growth assay) PMID:15126629
- sde2: sde2delta (deletion, cell growth assay) PMID:24240238
- sec22: sec22delta (deletion, competitive growth assay) PMID:20537132
- sec65: sec65delta (deletion, competitive growth assay) PMID:20537132; sec65delta (deletion, cell growth assay) PMID:23173672
- sen1: sen1delta (deletion, cell growth assay) PMID:23173672
- ser1: ser1delta (deletion, cell growth assay) PMID:25552606
- set1: set1delta (deletion, competitive growth assay) PMID:20537132; set1delta (deletion, cell growth assay) PMID:23173672
- sfh1 (RSC complex subunit Sfh1): sfh1-7 (amino_acid_mutation, Not assayed or wild type, cell growth assay) PMID:30155942; sfh1-13 (amino_acid_mutation, Not assayed or wild type, cell growth assay) PMID:36200823; sfh1-13 (amino_acid_mutation, Not assayed or wild type, cell growth assay) PMID:30155942; 1 more
- sgf73: sgf73delta (deletion, cell growth assay) PMID:23173672
- sgo2: sgo2delta (deletion, cell growth assay) PMID:19965387; sgo2delta (deletion, cell growth assay) PMID:14730319
- shk1: shk1-K415R (amino_acid_mutation, Not assayed or wild type, cell growth assay) PMID:11972773; orb2-34 (unknown, Not assayed or wild type, cell growth assay) PMID:11972773
- shk2: shk2delta (deletion, cell growth assay) PMID:15821139
- shr3: shr3delta (deletion, cell growth assay) PMID:23173672
- sim3 (CENP-A chaperone, NASP family, Sim3): sim3delta (deletion, cell growth assay) PMID:23089178; sim3-143 (amino_acid_mutation, Not assayed or wild type, cell growth assay) PMID:12719471
- sim4: sim4-193 (unknown, Not assayed or wild type, cell growth assay) PMID:12719471
- sin1: sin1delta (deletion, cell growth assay) PMID:19546237
- sir2: sir2delta (deletion, cell growth assay) PMID:26510788
- slm9: slm9delta (deletion, cell growth assay) PMID:20976105; slm9delta (deletion, cell growth assay) PMID:33511417; slm9delta (deletion, cell growth assay) PMID:16428807
- slx8: slx8-29 (unknown, Not assayed or wild type, cell growth assay) PMID:41330900
- snf21: snf21-36 (amino_acid_mutation, Not assayed or wild type, cell growth assay) PMID:19168987; snf21-129 (amino_acid_mutation, Endogenous, cell growth assay) PMID:24362309
- snu4: prp13-1 (nucleotide_mutation, Not assayed or wild type, cell growth assay) PMID:20018856
- spa1: spa1delta (deletion, cell growth assay) PMID:23173672
- spc19 (DASH complex subunit Spc19): spc19delta (deletion, cell growth assay) PMID:26791325
- spc2 (signal peptidase subunit Spc2): spc2delta (deletion, competitive growth assay) PMID:20537132
- spc34: spc34delta (deletion, competitive growth assay) PMID:20537132; spc34delta (deletion, cell growth assay) PMID:16079915
- spc7: spc7-9MA (amino_acid_mutation, Not assayed or wild type, cell growth assay) PMID:22521786; spc7-12TA (amino_acid_mutation, Not assayed or wild type, cell growth assay) PMID:22660415; spc7-9TE (amino_acid_mutation, Not assayed or wild type, cell growth assay) PMID:22521786; 3 more
- spe1 (ornithine decarboxylase Spe1): spe1delta (deletion, cell growth assay) PMID:23173672
- spf1: spf1delta (deletion, competitive growth assay) PMID:20537132
- spk1 (MAP kinase Spk1): spk1delta (deletion, cell growth assay) PMID:15821139
- spo4: spo4delta (deletion, cell growth assay) PMID:15821139
- spo5: spo5delta (deletion, cell growth assay) PMID:23173672
- spo9: spo9delta (deletion, competitive growth assay) PMID:20537132
- SPOM_SPAC15A10.06: nhx1delta (deletion, cell growth assay) PMID:23173672
- SPOM_SPAC16E8.13: SPAC16E8.13delta (deletion, competitive growth assay) PMID:20537132
- SPOM_SPAC29B12.14C (purine transporter): SPAC29B12.14cdelta (deletion, cell growth assay) PMID:23173672
- SPOM_SPAC9G1.08C: phi1delta (deletion, cell growth assay) PMID:40193710
- SPOM_SPAP8A3.07C (phospho-2-dehydro-3-deoxyheptonate aldolase): aro3delta (deletion, cell growth assay) PMID:23173672
- SPOM_SPBC16H5.12C: SPBC16H5.12cdelta (deletion, cell growth assay) PMID:23173672
- SPOM_SPBC543.02C: SPBC543.02cdelta (deletion, cell growth assay) PMID:15797925
- SPOM_SPBPB2B2.18 (uncharacterized protein): SPBPB2B2.18delta (deletion, cell growth assay) PMID:23173672
- SPOM_SPBPB2B2.19C: SPBPB2B2.19cdelta (deletion, cell growth assay) PMID:23173672
- SPOM_SPCC18.02 (transporter): SPCC18.02delta (deletion, cell growth assay) PMID:26791325
- SPOM_SPNCRNA.491: SPNCRNA.491delta (deletion, cell growth assay) PMID:36259651
- spt2: spt2delta (deletion, cell growth assay) PMID:23050226
- spt20: spt20delta (deletion, cell growth assay) PMID:23173672
- spt5: spt5delta-CTR (partial_amino_acid_deletion, Not assayed or wild type, cell growth assay) PMID:32366382
- spt6: spt6delta (deletion, cell growth assay) PMID:37052630; spt6delta (deletion, cell growth assay) PMID:21844224; spt6-1 (partial_amino_acid_deletion, Not assayed or wild type, cell growth assay) PMID:21844224
- srb10 (mediator complex cyclin-dependent protein kinase subunit Srb10): srb10delta (deletion, cell growth assay) PMID:15821139
- srk1 (MAPK-activated protein kinase Srk1): srk1delta (deletion, cell growth assay) PMID:15821139
- ssa1: ssa1delta (deletion, cell growth assay) PMID:23173672
- ssb3: ssb3delta (deletion, cell growth assay) PMID:26791325
- ssp1: ssp1delta (deletion, cell growth assay) PMID:15821139
- ssp2: ssp2delta (deletion, cell growth assay) PMID:15821139
- stc1: stc1delta (deletion, competitive growth assay) PMID:20537132; stc1delta (deletion, cell growth assay) PMID:20211136
- ste20: ste20delta (deletion, cell growth assay) PMID:19546237
- sty1: sty1delta (deletion, cell growth assay) PMID:15821139
- swd3: swd3delta (deletion, competitive growth assay) PMID:20537132
- swi1: swi1delta (deletion, cell growth assay) PMID:18045993
- swi6: swi6::his1 (disruption, Not assayed or wild type, cell growth assay) PMID:8937982; swi6-115 (amino_acid_mutation, Not assayed or wild type, cell growth assay) PMID:12526748; swi6delta (deletion, competitive growth assay) PMID:20537132; 8 more
- syj2: syj2delta (deletion, cell growth assay) PMID:23173672
- tbc1: tbc1-9 (amino_acid_mutation, Not assayed or wild type, cell growth assay) PMID:23576550; tbc1-11 (amino_acid_mutation, Not assayed or wild type, cell growth assay) PMID:23576550; tbc1-1 (amino_acid_mutation, Not assayed or wild type, cell growth assay) PMID:23576550
- tcg1: tcg1delta (deletion, cell growth assay) PMID:23173672
- tea5: tea5delta (deletion, cell growth assay) PMID:15821139
- tef102: tef102+ (wild_type, Overexpression, cell growth assay) PMID:10526238
- tfs1: tfs1+ (wild_type, Overexpression, cell growth assay) PMID:37052630
- tim11: tim11delta (deletion, cell growth assay) PMID:26791325
- tip41: tip41delta (deletion, cell growth assay) PMID:25552606
- tlg2: tlg2delta (deletion, cell growth assay) PMID:23173672
- tom7: tom7delta (deletion, cell growth assay) PMID:26791325
- tor1: tor1delta (deletion, cell growth assay) PMID:19546237
- tpz1: tpz1delta (deletion, cell growth assay) PMID:24240238
- trk1: trk1delta (deletion, cell growth assay) PMID:23173672
- trt1: trt1delta (deletion, cell growth assay) PMID:22313747
- tsr2 (rRNA processing protein Tsr2): tsr2delta (deletion, competitive growth assay) PMID:20537132; tsr2delta (deletion, cell growth assay) PMID:23173672
- tup12: tup12delta (deletion, cell growth assay) PMID:26791325; tup12delta (deletion, cell growth assay) PMID:37052630
- ubc15: ubc15+ (wild_type, Overexpression, reporter gene assay) PMID:12417737
- uge1: uge1delta (deletion, competitive growth assay) PMID:20537132
- ulp1: ulp1delta (deletion, competitive growth assay) PMID:20537132
- ulp2: ulp2delta (deletion, cell growth assay) PMID:23173672
- vac7: vac7delta (deletion, cell growth assay) PMID:23173672
- vht1: vht1delta (deletion, cell growth assay) PMID:23173672
- vma21: vma21delta (deletion, cell growth assay) PMID:25552606
- vph2: vph2delta (deletion, cell growth assay) PMID:26791325
- vps15: vps15delta (deletion, cell growth assay) PMID:15821139; vps15delta (deletion, cell growth assay) PMID:25552606
- vps16: vps16delta (deletion, competitive growth assay) PMID:20537132
- vps26: vps26delta (deletion, competitive growth assay) PMID:20537132; vps26delta (deletion, cell growth assay) PMID:23173672
- vps29: vps29delta (deletion, competitive growth assay) PMID:20537132
- vps35: vps35delta (deletion, competitive growth assay) PMID:20537132; vps35delta (deletion, cell growth assay) PMID:26791325
- vps38: vps38delta (deletion, competitive growth assay) PMID:20537132
- vps901: vps901delta (deletion, cell growth assay) PMID:26791325
- wdr7: wdr7delta (deletion, cell growth assay) PMID:26791325
- wee1: wee1delta (deletion, cell growth assay) PMID:15821139
- win1: win1delta (deletion, cell growth assay) PMID:15821139
- wis1: wis1delta (deletion, cell growth assay) PMID:15821139
- wis4: wis4delta (deletion, cell growth assay) PMID:15821139
- yaf9: yaf9delta (deletion, cell growth assay) PMID:26791325
- yox1 (MBF complex corepressor Yox1): yox1delta (deletion, cell growth assay) PMID:26791325
- ypa1: ypa1delta (deletion, cell growth assay) PMID:26791325
- zfs1: zfs1delta (deletion, cell growth assay) PMID:16273369
